Gene list: Magnocellular reticular nucleus
Species: Mus musculus
Database: Enrichr library Allen Brain Atlas
Set type: genes expressed above or below the brain average in a brain structure
Resource: http://www.brain-map.org/

Up-regulated or higher (301):
Abca4, Abhd10, Abhd11, Abtb2, Acad8, Acsl1, Adam19, Adamts10, Adamts16, Adamts6, Agr2, Aif1, Aknad1, Alx1, Ano2, Apoa5, Aqp5, Ar, Arhgap28, Arhgap42, Arpc1b, Atp1b4, Aurkb, Avpr1a, Awat1,
Baz2b, Birc3, Bnipl, Bpifa2, Btnl9, C10ORF128, C16ORF78, C1ORF74, C20ORF195, C2cd4c, Casp8ap2, Ccdc34, Cd3e, Cdc42ep5, Cdca4, CHST6, Cldnd2, Clec11a, Clybl, Cndp1, Cnih3, Cnmd, Cnot6, Cog8, Col24a1,
Crbn, Crh, Ctf1, Ctrl, Cyth2, Dctd, Ddx11, Decr1, Dkk4, Dmrta1, Dnajb7, Dnase1, Dpt, Dpysl4, Dsc2, Dsg2, Dytn, Ears2, Edaradd, Efhd1, Egf, Ehmt1, Eif4ebp3, Elf4, Engase,
Ephb4, Fam135a, Fam170a, Fam170b, Fam76b, Fbxo17, Fgf15, Fgfr4, Fhit, Fmn1, Foxa3, Foxl1, Frs3, Fshr, Fzd5, Gabra6, Gabrg1, Gba1, Gbe1, Gbx2, Gcnt3, Gfpt2, Gfra3, Gigyf2, Gjd2,
Gngt1, Gpha2, Gphb5, Gpr139, Gpr75, Gpr82, Gpx7, Gramd2b, Grin3b, Gsdmd, Gsx2, H1f8, Hand1, Hdac10, Heatr5a, Heatr6, Hmmr, Hoxd10, Hpx, Hspa13, Igf1, Il10ra, Il12rb1, Il1b, Il20ra,
Il4i1, Irak1bp1, Irf7, Irgm1, Itgae, Kcne3, Kcng1, Kcnmb2, Kctd10, KIAA0391, KIAA1324L, Klhl25, Klk10, Krtap15-1, Lad1, Lipm, Lmo2, Lmx1b, LOC730159, Lyg2, Lysmd3, Mall, Mapk12, Mcm3, Mcm6,
Mgp, Mgst2, Mki67, Mlxipl, Mos, Mpp4, Mrgpre, Msto1, Muc20, Myh7, Myl12b, Nbr1, Ncoa4, Nfe2l2, Nlrx1, Nmu, Nod2, Nr0b2, Nxph2, Oasl2, Ocm, Or10j5, Or1d2, Or2c1, Or2t6,
Or4q3, Or51e1, Or5ar1, Osr2, Otop1, P2ry14, Parvb, Pask, Patl2, Pcdhga2, Pcnx3, Pcsk4, Pdgfrl, Pear1, Pgm1, Pkd2l2, Pkdrej, Plac8, Plscr5, Pmel, Pnrc1, Pot1a, Pou2f3, Pou4f1, Pou4f3,
Ppp1r27, Ppp1r3a, Prodh2, Prpsap1, Prrg4, Prss35, Psma8, Ptpmt1, Ptpn18, Pycr2, Rad9b, Rasgrp3, Rassf2, Rbm4b, Rbmx2, Retn, Rfx6, Rgs1, Rims4, Rnf151, Rnf7, Rtkn, Rufy4, S100a10, Saxo1,
Sdr16c5, Sema3b, Sema4f, Serpina11, Setbp1, Sfrp4, Sgpp1, Shq1, Slamf1, Slc22a13, Slc22a3, Slc25a47, Slc2a4, Slc2a5, Slc33a2, Slc40a1, Slc50a1, Slc6a18, Spats1, Spmap2l, Spn, Srd5a3, St8sia4, Sumo3, Sycp3,
Sytl4, Taar6, Taf1d, Tbkbp1, Tcfl5, Tent5d, Tex13b, Tex28, Thada, Thumpd2, Tjp3, Tmc1, Tmc6, Tmem17, Tmem170, Tmem204, Tmem54, Tmprss7, Tnfrsf14, Tnip3, Tnni3, Tnni3k, Tnnt2, Top2a, Tph2,
Traf3, Trpm1, Trpv1, Tshb, Tshr, Tut4, Ucp3, Upf3b, Upk1b, Vac14, Vwa5b1, Wbp2nl, Wdr45, Wdr72, Wnt4, Xpnpep2, Zbtb6, Zcwpw1, Zdhhc21, Zfp341, ZNF189, ZNF208, ZNF362, ZNF408, Znrd2,
Zp2

Down-regulated or lower (300):
Hmg20a, Lin37, Pax1, Nme6, Ereg, St8sia2, Cdnf, Pdha1, Txndc9, Kcnk16, Lhx9, Sfrp5, Cul1, Syngr2, Dlst, Cga, Mgst1, Fam32a, Acot2, Ribc2, Fbxo22, Sh3rf2, Snx3, Six2, Nop14,
C6ORF201, Angel1, Htra3, Fbxo21, Zdhhc24, Fam133b, Med30, Il23a, Cirbp, Deaf1, Serpinb8, Rangap1, Prrc2a, C9ORF78, Matr3, Rexo1, Ppa2, Agbl5, Pigs, Dph2, Tbc1d20, Eed, Trim38, Arpc2, Ndfip1,
Dcaf12, Cbfa2t2, Cnpy3, Rnf38, Tmed10, Slc7a4, Pdxp, Tdrkh, Slc27a1, Dtx4, Banp, Pcid2, Mrpl38, Itpr1, Gde1, Cenpe, Cdk10, Sirt7, Copb1, Pole, Zfp239, Ubl3, Kdelr1, Rhot2, Il10,
Cspg4, Th, P3h3, Zmiz1, Zmynd10, Pabir1, Fgf14, Edc4, Mccc2, Neu3, Dlx3, Il25, Kcnip3, Qrfpr, Cd200r1l, Glt6d1, Eif2ak2, Whamm, Gapvd1, Psap, Acot1, Kif2b, Fhip2b, Set, Rrs1,
Klhl17, Hus1b, Cdk7, Tmie, Ncdn, Trim6, Brwd3, Dcaf1, Ntan1, Frmd8, Gzf1, Hnrnpu, Atp6v1e2, Lalba, Mta3, Dnmt1, Dus3l, Tafa2, Dll4, Zfp207, Serpinf2, Senp6, Cyp27b1, Nudt2, Bptf,
Cdk17, Sec13, Narf, Rev1, Trank1, Syt6, Wdr37, Gpr162, Klf3, Psmc3ip, Nr2f2, Gabrg2, Zgpat, Lilra5, Trpa1, Pawr, Ppp6r3, Pdss1, Tpsg1, Rnf133, Osbp2, Ywhae, Rgl2, Mat2a, Polr2d,
Clic1, Pdzrn4, Dtnb, Kif22, St6gal1, Pcp4, Git2, Fkbp15, Rela, Sema3f, Hspbap1, Slc37a3, Dmrtc2, Usp47, LOC100505767, Zfp92, Piwil2, Tmem132a, Igfbp7, Mprip, Slain1, Atp1b2, Gjd3, Dop1b, Ugt1a1,
Sike1, Malt1, Gga1, Mrpl2, Eif2b1, Ero1a, C12ORF55, Prr11, Tnpo3, Sntn, Slc39a4, Ddx41, Gtpbp6, Ubqln1, Ttc5, Lzts2, Ccnb3, Cdx1, Ctdsp2, Pcdhgb5, Tubgcp2, Bhmt, Slc30a2, Il36g, Optc,
Fgfbp1, Mon1b, Slc24a3, C11ORF68, Ubl4b, Mri1, Lsm11, Ap4e1, Atcay, Tmem86a, Ak1, Kdm3a, Osbpl2, Olfml3, Asrgl1, Lamb1, Sugp2, U2af2, Ednrb, Plk2, Slc19a3, Stxbp5, Cryzl1, Pnp, Mboat2,
Col13a1, Sdc3, Prpf19, Nup50, Hvcn1, Bgn, Psmb8, Flot1, C19ORF70, Zbtb8a, Pdzd2, Lipf, Cpox, Rplp0, Atp6v0a2, Mllt1, Iffo2, Brwd1, Lrrc43, Tsnaxip1, Cbx1, Tigd3, Tm2d3, Pgls, Alas1,
Cdc42bpa, Zswim4, Fbxl14, Wipi1, Edem2, Rnf5, Aqp3, Zfp335, Snx13, Pou3f2, Emilin1, Plekhh2, Dgat2, Snap25, Nup35, Trp53i11, Srsf11, Nusap1, Atat1, Cd47, Ndufb11, Cib4, Rtbdn, Usf1, Zfp629,
Lrrn3, Abhd13, Tmem150a, Ccdc91, Cacna1d, Eif4ebp1, Gdap1l1, Snx18, Ahsa1, Bcl2l14, Tmem138, Srfbp1, Ctps2, Adamts7, Trappc6a, Fbh1, Appl1, Gpbp1, Bcap29, Galnt13, Eng, Rnf25, Hexd, Arhgdib, Lman1
